Gene set: lama4
Organism: Homo sapiens
Source: Harmonizome dataset GeneRIF Biological Term Annotations
Set type: biological term
Association: gene-biological term associations from literature-supported statements describing functions of genes
Measurement: association by literature curation
laminin, alpha 4. Laminins, a family of extracellular matrix glycoproteins, are the major noncollagenous constituent of basement membranes. They have been implicated in a wide variety of biological processes including cell adhesion, differentiation, migration, signaling, neurite outgrowth and metastasis. Laminins are composed of 3 non identical chains: laminin alpha, beta and gamma (formerly A, B1, and B2, respectively) and they form a cruciform structure consisting of 3 short arms, each formed by a different chain, and a long arm composed of all 3 chains. Each laminin chain is a multidomain protein encoded by a distinct gene. Several isoforms of each chain have been described. Different alpha, beta and gamma chain isomers combine to give rise to different heterotrimeric laminin isoforms which are designated by Arabic numerals in the order of their discovery, i.e. alpha1beta1gamma1 heterotrimer is laminin 1. The biological functions of the different chains and trimer molecules are largely unknown, but some of the chains have been shown to differ with respect to their tissue distribution, presumably reflecting diverse functions in vivo. This gene encodes the alpha chain isoform laminin, alpha 4. The domain structure of alpha 4 is similar to that of alpha 3, both of which resemble truncated versions of alpha 1 and alpha 2, in that approximately 1,200 residues at the N-terminus (domains IV, V and VI) have been lost. Laminin, alpha 4 contains the C-terminal G domain which distinguishes all alpha chains from the beta and gamma chains. The RNA analysis from adult and fetal tissues revealed developmental regulation of expression, however, the exact function of laminin, alpha 4 is not known. Tissue-specific utilization of alternative polyA-signal has been described in literature. Alternative splicing results in multiple transcript variants encoding distinct isoforms. [provided by RefSeq, Aug 2011] (NCBI Entrez Gene Database, 3910)

Genes (5):
- ITGB1 (integrin subunit beta 1)
- ITGB3 (integrin subunit beta 3)
- LAMA4 (laminin subunit alpha 4)
- LAMC2 (laminin subunit gamma 2)
- MMP2 (matrix metallopeptidase 2)
